Chinchilla lanigera: curated Gene Ontology annotations
Source: UniProt-GOA
Evidence codes: IDA direct assay; ISS sequence or structural similarity

RNA polymerase II, core complex (cellular component, GO:0005665)
- POLR2L (DNA-directed RNA polymerases I, II, and III subunit RPABC5): part of, ISS

cytoplasm (cellular component, GO:0005737)
- RPL21 (Large ribosomal subunit protein eL21): located in, ISS
- RPL11 (Large ribosomal subunit protein uL5): located in, ISS
- RPL6 (Large ribosomal subunit protein eL6): located in, ISS
- RPL12 (Large ribosomal subunit protein uL11): located in, ISS
- RPS23 (Small ribosomal subunit protein uS12): located in, ISS

cytosolic large ribosomal subunit (cellular component, GO:0022625)
- RPL6: part of, ISS

cytosolic small ribosomal subunit (cellular component, GO:0022627)
- RPS23: part of, ISS

endoplasmic reticulum (cellular component, GO:0005783)
- RPL21: located in, ISS
- SELENOK (Selenoprotein K): located in, ISS

endoplasmic reticulum membrane (cellular component, GO:0005789)
- SELENOK: located in, ISS

extracellular region (cellular component, GO:0005576)
- DEFB1 (Beta-defensin 1): located in, ISS
- APOA1 (Apolipoprotein A-I): located in, ISS

membrane (cellular component, GO:0016020)
- DEFB1: located in, ISS

microvesicle (cellular component, GO:1990742)
- DEFB1: located in, ISS

nucleolus (cellular component, GO:0005730)
- RPL11: located in, ISS

nucleoplasm (cellular component, GO:0005654)
- RPL11: located in, ISS

nucleus (cellular component, GO:0005634)
- POLR2L: located in, ISS

plasma membrane (cellular component, GO:0005886)
- SELENOK: located in, ISS

rough endoplasmic reticulum (cellular component, GO:0005791)
- RPL6: located in, ISS
- RPS23: located in, ISS

small-subunit processome (cellular component, GO:0032040)
- RPS23: part of, ISS

sperm midpiece (cellular component, GO:0097225)
- DEFB1: located in, ISS

antibacterial innate immune response (biological process, GO:0140367)
- DEFB1: involved in, IDA PMID:14996845

antifungal innate immune response (biological process, GO:0061760)
- DEFB1: involved in, IDA in interaction with taxon 5476 PMID:14996845

calcium-mediated signaling (biological process, GO:0019722)
- DEFB1: involved in, ISS

cytoplasmic translation (biological process, GO:0002181)
- RPL6: involved in, ISS
- RPS23: involved in, ISS

defense response to Gram-negative bacterium (biological process, GO:0050829)
- DEFB1: involved in, ISS

defense response to Gram-positive bacterium (biological process, GO:0050830)
- DEFB1: involved in, ISS

leukotriene biosynthetic process (biological process, GO:0019370)
- LTA4H (Leukotriene A-4 hydrolase): involved in, ISS

negative regulation of cell cycle G1/S phase transition (biological process, GO:1902807)
- TMSB4 (Thymosin beta-4): involved in, ISS

negative regulation of hematopoietic stem cell differentiation (biological process, GO:1902037)
- TMSB4: involved in, ISS

negative regulation of proteasomal ubiquitin-dependent protein catabolic process (biological process, GO:0032435)
- RPL11: involved in, ISS

peptide catabolic process (biological process, GO:0043171)
- LTA4H: involved in, ISS

positive regulation of cholesterol efflux (biological process, GO:0010875)
- APOA1: involved in, ISS

positive regulation of flagellated sperm motility involved in capacitation (biological process, GO:0060474)
- DEFB1: involved in, ISS

positive regulation of phagocytosis (biological process, GO:0050766)
- APOA1: involved in, ISS

positive regulation of phospholipid efflux (biological process, GO:1902995)
- APOA1: involved in, ISS

positive regulation of signal transduction by p53 class mediator (biological process, GO:1901798)
- RPL11: involved in, ISS

protein localization to nucleus (biological process, GO:0034504)
- RPL11: involved in, ISS

protein palmitoylation (biological process, GO:0018345)
- SELENOK: involved in, ISS

protein stabilization (biological process, GO:0050821)
- APOA1: involved in, ISS

ribosomal small subunit biogenesis (biological process, GO:0042274)
- RPS23: involved in, ISS

transcription by RNA polymerase II (biological process, GO:0006366)
- POLR2L: involved in, ISS

CCR6 chemokine receptor binding (molecular function, GO:0031731)
- DEFB1: enables, ISS

aminopeptidase activity (molecular function, GO:0004177)
- LTA4H: enables, ISS

epoxide hydrolase activity (molecular function, GO:0004301)
- LTA4H: enables, ISS

identical protein binding (molecular function, GO:0042802)
- DEFB1: enables, ISS

leukotriene-A4 hydrolase activity (molecular function, GO:0004463)
- LTA4H: enables, ISS

protein homodimerization activity (molecular function, GO:0042803)
- APOA1: enables, ISS

zinc ion binding (molecular function, GO:0008270)
- LTA4H: enables, ISS
